# signal transduction involved in regulation of gene expression

Organism: Rattus norvegicus
Source: Gene Ontology annotations
Aspect: biological process
Evidence codes: IDA direct assay; IEA electronic annotation; IMP mutant phenotype; ISO sequence orthology

Any process that modulates the frequency, rate or extent of gene expression as a consequence of a process in which a signal is released and/or conveyed from one location to another.

Genes annotated directly (11):
- Mesp1 (mesoderm posterior bHLH transcription factor 1): acts upstream of or within, ISO | involved in, IEA
- Edn1 (endothelin 1): involved in, IEA; ISO
- Smad2 (SMAD family member 2): involved in, IMP (has input Timp1; happens during transforming growth factor beta receptor signaling pathway) PMID:22073128
- Smad3 (SMAD family member 3): involved in, IMP (has input Col1a1; happens during transforming growth factor beta receptor signaling pathway; has input Col3a1; happens during transforming growth factor beta receptor signaling pathway; has input Timp1) PMID:22073128
- Mesp2 (mesoderm posterior bHLH transcription factor 2): acts upstream of or within, ISO | involved in, IEA
- Cd74 (CD74 molecule): involved in, ISO
- Msx1 (msh homeobox 1): acts upstream of or within, ISO | involved in, IEA
- Epcam (epithelial cell adhesion molecule): involved in, ISO
- P2ry1 (purinergic receptor P2Y1): involved in, IDA (occurs in cerebral cortex) PMID:20847060
- Parp1 (poly (ADP-ribose) polymerase 1): involved in, IMP (has input Col1a1; happens during transforming growth factor beta receptor signaling pathway; has input Col3a1; happens during transforming growth factor beta receptor signaling pathway; has input Timp1) PMID:22073128
- Pla2g10 (phospholipase A2, group X): involved in, ISO

Genes annotated directly: acts upstream of or within, ISO (14):
- Neurod1 (neuronal differentiation 1)
- Pdgfra (platelet derived growth factor receptor alpha)
- Fgf8 (fibroblast growth factor 8)
- Sox17 (SRY-box transcription factor 17)
- Msx2 (msh homeobox 2)
- Hnf4a (hepatocyte nuclear factor 4, alpha)
- Tbx6 (T-box transcription factor 6)
- Gsc (goosecoid homeobox)
- Gata4 (GATA binding protein 4)
- Fgf5 (fibroblast growth factor 5)
- Pax6 (paired box 6)
- Cer1 (cerberus 1, DAN family BMP antagonist)
- Tbxt (T-box transcription factor T)
- Foxa2 (forkhead box A2)

Identifier: GO:0023019
Parent terms: is a signal transduction; part of regulation of gene expression
